club cell differentiation
Mus musculus, Gene Ontology annotations

The process in which a relatively unspecialized cell acquires specialized features of a club cell. A club cell is an unciliated epithelial cell found in the respiratory and terminal bronchioles.

Identifier: GO:0060486
Synonyms: Clara cell differentiation
Parent terms: is a lung epithelial cell differentiation
Aspect: biological process
Evidence codes: IGI genetic interaction; IMP mutant phenotype

Genes annotated directly (5):
- Gata6 (GATA binding protein 6): acts upstream of or within, IGI with Nkx2-1 (occurs in lung; results in acquisition of features of club cell) PMID:17164424
- Nfib (nuclear factor I/B): involved in, IMP PMID:21513708
- Nkx2-1 (NK2 homeobox 1): acts upstream of or within, IGI with Gata6 (occurs in lung; results in acquisition of features of club cell) PMID:17164424
- Rbpj (recombination signal binding protein for immunoglobulin kappa J region): acts upstream of or within, IMP (occurs in left lung epithelium) PMID:22797898; IMP (occurs in right lung epithelium) PMID:22797898
- Wfdc2 (WAP four-disulfide core domain 2): involved in, IMP PMID:31562139
